# Polycystic liver disease

Organism: Homo sapiens
Source: Enrichr library Rare Diseases GeneRIF ARCHS4 Predictions
Set type: genes associated with a disease
Resource: https://www.ncbi.nlm.nih.gov/gene/about-generif

Genes (200):
AARS1, ABL1, ACIN1, ACLY, ACTN4, AGRN, AHCY, AKT1, ANKRD52, AP2B1, AP3D1, APLP2, ARFGAP1, ARHGAP35, ATAD3A, ATN1, ATP2A2, ATXN2L, BAG6, BCAR1, BCL9L, BLTP2, BSG, CAD, CALR,
CANX, CAPNS1, CARM1, CCAR2, CDC42BPB, CDC42EP1, CENPB, CERS2, CHD4, CHERP, CHPF, CIC, CLPTM1, CLUH, CNOT1, CNOT12, COL18A1, CRTAP, CTNNA1, CTNND1, DAG1, DDB1, DDX42, DHX37, DVL3,
EEF2, EIF3B, EIF3C, EIF4G1, EIF4H, EPHB4, ERF, FAM120A, FAM168B, FBXL19, FKBP10, FLII, FLNA, FOXM1, FUBP3, GALNT2, GANAB, GATAD2A, GCN1, GPR107, GTF3C1, HCFC1, HDGF, HDLBP, HIRA,
HNRNPL, HNRNPUL1, HSP90B1, HUWE1, HYOU1, ICMT, ILF3, INCENP, INF2, INPPL1, INTS1, IPO7, KDM5C, KHSRP, KIFC1, KIRREL1, KPNB1, LAMB2, LAMC1, LARP1, LASP1, LMNB1, LMNB2, LONP1, LRRC59,
MAZ, MGAT4B, MLEC, MOGS, MPRIP, MYBBP1A, MYH9, MYO1C, NACC1, NCAPD2, NCOR2, NDST1, NELFB, NFE2L1, NIBAN2, NOMO1, NOMO2, NOMO3, NOP9, NUP205, P4HB, PCNX3, PDIA3, PDIA4, PDIA6,
PES1, PHRF1, PIEZO1, PKM, PLCB3, PLXNB2, POFUT1, POM121, PRPF19, PRPF8, PRR12, PRRC2A, PRRC2B, PSMD3, PTBP1, PTK7, PTPA, PTPN23, PYCR1, RAD23B, RANGAP1, RAVER1, RCC2, RP11-958N24.1, RRBP1,
RUSF1, SCAF1, SCRIB, SDF4, SEC16A, SEC61A1, SELENON, SENP3, SEPTIN9, SERPINH1, SKI, SLC12A4, SLC1A5, SLC39A7, SLC4A2, SLC7A1, SMARCD1, SMG5, SMPD4, SND1, SNRNP200, SPINDOC, SREBF2, SRRM2, SSRP1,
STIP1, STRN4, SUPT6H, SURF4, SYMPK, SZRD1, TAF15, TAOK2, TBC1D9B, TM9SF4, TMEM214, TRAF7, TRIM28, TRRAP, U2AF2, UBA1, UBE3C, UPF1, USP5, VARS1, VCP, WDR5, YKT6, ZC3H7B, ZDHHC5
